BBOF1 (Homo sapiens): relations recorded in curated interaction databases

BBOF1 interacts with LIG4 (BioGRID) [PMID 22990118]; PSMD14 (BioGRID) [PMID 30745168].